HCC38 BREAST
Homo sapiens, Enrichr library Cancer Cell Line Encyclopedia

Set type: genes highly expressed in a cancer cell line relative to other lines
Resource: https://portals.broadinstitute.org/ccle/home

Genes (124):
- CLDN8 (claudin 8)
- SLC2A11 (solute carrier family 2 member 11)
- TMEM100 (transmembrane protein 100)
- TF (transferrin)
- MKX (mohawk homeobox)
- RBSN (rabenosyn, RAB effector)
- EN1 (engrailed homeobox 1)
- ABRAXAS2 (abraxas 2, BRISC complex subunit)
- LOC404266
- RING1 (ring finger protein 1)
- PTCHD1 (patched domain containing 1)
- PSMF1 (proteasome inhibitor subunit 1)
- UNC5C (unc-5 netrin receptor C)
- TACR3 (tachykinin receptor 3)
- TSPYL3 (TSPY like 3)
- PCDHB8 (protocadherin beta 8)
- ELN (elastin)
- HHLA1 (HHLA1 neighbor of OC90)
- TATDN2 (TatD DNase domain containing 2)
- CGRRF1 (cell growth regulator with ring finger domain 1)
- CNTN5 (contactin 5)
- EDN2 (endothelin 2)
- KRT81 (keratin 81)
- GPRIN2 (G protein regulated inducer of neurite outgrowth 2)
- PCDHB4 (protocadherin beta 4)
- HORMAD1 (HORMA domain containing 1)
- WDR86 (WD repeat domain 86)
- ACTA1 (actin alpha 1, skeletal muscle)
- H3C1 (H3 clustered histone 1)
- ENPP6 (ectonucleotide pyrophosphatase/phosphodiesterase 6)
- COL11A2 (collagen type XI alpha 2 chain)
- MMP7 (matrix metallopeptidase 7)
- PLCD1 (phospholipase C delta 1)
- ZNF334 (zinc finger protein 334)
- MROH2A (maestro heat like repeat family member 2A)
- MGP (matrix Gla protein)
- HTR2A (5-hydroxytryptamine receptor 2A)
- PRAMEF12 (PRAME family member 12)
- TSPAN2 (tetraspanin 2)
- RARRES1 (retinoic acid receptor responder 1)
- PCDHB13 (protocadherin beta 13)
- MBNL1-AS1 (MBNL1 antisense RNA 1)
- KHDC1L (KH domain containing 1 like)
- CYP7B1 (cytochrome P450 family 7 subfamily B member 1)
- H2BC17 (H2B clustered histone 17)
- DRC11 (dynein regulatory complex subunit 11)
- MTG1 (mitochondrial ribosome associated GTPase 1)
- COMMD2 (COMM domain containing 2)
- LOC643529
- NPR3 (natriuretic peptide receptor 3)
- FREM3 (FRAS1 related extracellular matrix 3)
- CDH19 (cadherin 19)
- TDRD5 (tudor domain containing 5)
- C5orf46 (chromosome 5 open reading frame 46)
- LOC728024
- NPY1R (neuropeptide Y receptor Y1)
- SLITRK6 (SLIT and NTRK like family member 6)
- PCDH8 (protocadherin 8)
- FZD10 (frizzled class receptor 10)
- LOC401052
- PCDHB12 (protocadherin beta 12)
- PGM5-AS1 (PGM5 antisense RNA 1)
- PCDHGA1 (protocadherin gamma subfamily A, 1)
- ITGB6 (integrin subunit beta 6)
- PCDHB3 (protocadherin beta 3)
- PCDHB7 (protocadherin beta 7)
- LOC100192378
- ZSCAN4 (zinc finger and SCAN domain containing 4)
- TUBGCP2 (tubulin gamma complex component 2)
- GUSBP5 (GUSB pseudogene 5)
- FAM120AOS (family with sequence similarity 120 member A opposite strand)
- KLK5 (kallikrein related peptidase 5)
- LRRTM4 (leucine rich repeat transmembrane neuronal 4)
- LRRC75B (leucine rich repeat containing 75B)
- CWH43 (cell wall biogenesis 43 C-terminal homolog)
- FMO3 (flavin containing dimethylaniline monoxygenase 3)
- LOC170425
- PIEZO2 (piezo type mechanosensitive ion channel component 2)
- MEIOC (meiosis specific with coiled-coil domain)
- PCDHB6 (protocadherin beta 6)
- PCDHB16 (protocadherin beta 16)
- H3C8 (H3 clustered histone 8)
- IFITM10 (interferon induced transmembrane protein 10)
- ADAMTS5 (ADAM metallopeptidase with thrombospondin type 1 motif 5)
- LOC283731
- JAKMIP3 (Janus kinase and microtubule interacting protein 3)
- ZRANB1 (zinc finger RANBP2-type containing 1)
- ZNF135 (zinc finger protein 135)
- TFCP2L1 (transcription factor CP2 like 1)
- OR3A1 (olfactory receptor family 3 subfamily A member 1)
- FBN3 (fibrillin 3)
- LOC100286925
- TSIX (TSIX transcript, XIST antisense RNA)
- PADI2 (peptidyl arginine deiminase 2)
- PDE8B (phosphodiesterase 8B)
- ELF5 (E74 like ETS transcription factor 5)
- DSG1 (desmoglein 1)
- OR3A2 (olfactory receptor family 3 subfamily A member 2)
- PCDHB17P (protocadherin beta 17 pseudogene)
- KLHL34 (kelch like family member 34)
- CALML3 (calmodulin like 3)
- ZNF560 (zinc finger protein 560)
- FAM218A (family with sequence similarity 218 member A)
- IGFBP5 (insulin like growth factor binding protein 5)
- SUSD5 (sushi domain containing 5)
- HOXC12 (homeobox C12)
- RGN (regucalcin)
- CCDC89 (coiled-coil domain containing 89)
- NKAPL (NFKB activating protein like)
- FBXL13 (F-box and leucine rich repeat protein 13)
- DSG3 (desmoglein 3)
- GLB1L (galactosidase beta 1 like)
- PCDHB10 (protocadherin beta 10)
- INSL6 (insulin like 6)
- LINC00092 (long independently transcribed non-coding RNA 92)
- PLXDC2 (plexin domain containing 2)
- ZNF471 (zinc finger protein 471)
- GJB6 (gap junction protein beta 6)
- RASL12 (RAS like family 12)
- TRIM48 (tripartite motif containing 48)
- RANBP17 (RAN binding protein 17)
- MMP20 (matrix metallopeptidase 20)
- ALX3 (ALX homeobox 3)
- PHF2P1 (PHD finger protein 2 pseudogene 1)
